# chronic obstructive pulmonary disease

Organism: Homo sapiens
Source: DISEASES (Jensen lab), experiments channel; confidence from 1 to 5

An obstructive lung disease that is a chronic and progressive disorder of small airways in the lungs and that is characterized by irreversible airflow obstruction, typically identified by reductions in quantitative spirometric indices, induced forced expiratory volume at 1 second (FEV1) and the ratio of FEV1 to forced vital capacity (less than 0.7 is diagnostic of COPD). Lung volume is increased and pulmonary hypertension may occur. The pathologic changes result in the disruption of the airflow in the bronchial airways. Signs and symptoms include shortness of breath, wheezing, productive cough and chest tightness. COPD is a consequence (an end result) of chronic bronchitis, emphysema or both.

Genes annotated directly: confidence 1, TIGA (825):
CHRNB1, CTAGE1, RPUSD4, MKRN2OS, HAS1, MTMR9, DGKG, APOL1, CEP170B, GJE1, ERBB3, AMZ1, CYSRT1, LY6G6D, SHE, DNMT3A, MARCHF10, MYPN, H2AC21, DNAJC11, CLEC3A, DYDC2, MRPS18B, DGKB, LACTB2,
ZMAT5, TACC3, PIP4K2B, PNPLA2, BCL7C, EIF6, TPPP, ZBTB38, FOXP1, PADI2, RASGRP3, ATXN3, SMG6, MEST, TRIB1, ADAMTSL1, SACK1C, TENM4, CCDC192, SBF2, MAPT, SDHB, DNAH5, ADSS1, MIGA1,
FAM171A1, MMP24, TRIM4, NSMCE2, MED24, SLC30A10, HERC1, CACNA2D3, H4C12, MYL6, H2BC17, H1-5, ZNF474, LIMK1, MANSC4, GFRA4, RNF39, SLBP, TIPARP, HLA-DQA2, H4C11, SAPCD1, E4F1, PARD3B, BTN2A2,
UBE2Q1, SVIL, PPP1R11, TSPAN14, ANAPC2, PXYLP1, RANBP10, DOCK10, ZSCAN12, ARHGEF16, SLC25A22, SMTN, SF3B4, DST, TCF7L2, BOC, RPS6KL1, HOXC11, LTK, SH3TC2, ZC3H10, TAS1R1, FARP2, DNM2, APOL4,
OR12D3, RPAP1, GMPPA, H4C13, AP3D1, CAPZB, GLRX, CPA5, FGL1, ZBED11, SLITRK3, CEP72, GPATCH2, ID4, CRBN, TSNAXIP1, RBFOX3, ANGPTL1, FBXO16, LARGE1, KLHL42, USP3, UPK1B, PRIMA1, JSRP1,
MRPS35, RNF166, INPP5J, NELFB, CCHCR1, ACOXL, H2BC14, MTMR2, LINC03041, ERC2, FOXL1, CHRNB2, AKT1, DMRT1, TMEM9B, COL8A1, POMC, CTU2, TMEM231, CENPT, RPS26, CALD1, CTTN, BCL2L11, ELMOD3,
ZKSCAN3, FEZ2, WNT16, CISD3, PCYOX1L, DSTYK, HOXC8, CDT1, ABCF1, ADAR, POU5F1, GRHL1, LETM1, VARS1, KPNA3, OAZ1, TRIO, HOXC4, EPOP, FBXL22, SAT2, CNPY4, L3MBTL3, SCARA5, PRDM16,
RPL41, PCM1, CNTN5, POLR2A, ITSN1, SLK, KLF12, DKK3, SHISA4, AP2A2, ATP8B4, MICU3, EHBP1, PPFIA1, CTXN3, SPPL2C, GNA12, FBXL5, SNAI3, ABLIM3, TASP1, LSM3, VWA7, CABLES2, C1QTNF7,
SLC9A3, SNRNP48, SEPTIN2, RPS21, DLC1, TGFBR3, SLC14A2, TTYH3, CLIC4, NPAS3, PROCR, WDR36, TMED1, TUBB4B, SAV1, TGOLN2, ASAP2, COX10, FGF20, HSPA12B, NFKBIA, NASP, MAP2K4, EIF3E, DTHD1,
MINDY3, FXR2, H2AC16, NKAIN4, TMEM267, MPDU1, ENKD1, NSD2, CASC3, TXNDC5, SPEF1, ATP13A2, PSORS1C1, PLAGL2, SSR1, HLA-DRB1, SLC1A2, APOBR, SHANK2, PLA2G3, OTUD7B, BOLA1, VTA1, USP33, MKRN2,
LTBP4, PPIE, AMPD3, PEX26, OR12D2, PAN3, LY6G6C, MSL1, COL20A1, SHBG, ZNF649, HOMER2, MAIP1, DNER, INF2, FRS2, SEC22A, RASSF10, LRRC37B, PDE6A, PROX2, CD68, GP1BB, CIMIP2A, LEKR1,
GPR150, EXTL3, CARMIL2, NEU1, SULT1A1, SH2D4B, MPIG6B, CDC7, RBMS1, RRP15, AFTPH, ZBTB43, REP15, LY6G5B, COL6A3, FGFR3, LTBP1, FANCC, KLHL21, H2AC14, SF3A3, PITPNM2, HERC4, CRACR2B, PLEKHJ1,
HSPA1L, PAMR1, MYL6B, WNT5A, MYPOP, CRHR1, FRAS1, CFAP44, DLST, ATP5PO, ADCY5, ZBTB4, KLF11, COPS8, NSRP1, TSEN2, ESYT1, FTMT, CDON, MRC2, ARHGEF28, TNFSF12, RFESD, MAP4K5, REV1,
DEPDC7, SYT13, LY6G5C, MICAL3, SERTAD2, APOL2, CPA1, SCUBE2, SRGAP2, GAB2, XKR9, RGS7BP, MTMR11, FZD3, JCAD, H3C12, ESF1, FGD6, ZNF577, COL21A1, CAPZA3, VEZT, STX4, SH3GL2, GPBP1L1,
IQCE, CHST5, FSTL4, ARHGAP42, REELD1, BTN2A1, MAP3K20, THAP3, SSNA1, ASB1, INPP5F, TMCO5A, CIPC, HOXC10, NDUFB1, MAFB, TALDO1, AFF4, PSMD3, HSD3B7, TMEM210, BTBD1, FRMD4A, SPATS2L, ANO7,
LSM2, ERCC6L2, NUPR1, H2BC15, AFAP1L1, PPP1R10, TCF19, FOXF1, MEGF6, IKZF4, SETD1A, RAF1, OTX1, LMX1B, SDC2, TOR4A, HDLBP, EPC1, TMEM63C, NIN, LCP2, POU3F1, EDEM2, SPEG, UBAC2,
CSNK2B, TSPAN4, OR10C1, INPP5B, DENND6A, IL17B, NEBL, IRF2BPL, TM9SF4, ACP6, CAMKK1, ATOH7, LOX, MFHAS1, PGF, DPP7, PRXL2A, NRIP3, ANTXR1, IFT54, RTL10, SELENOM, MRPS6, SHH, DMRT2,
ANXA3, PHF13, SMARCC2, MLPH, ADAM33, CD151, BTNL2, SLC35G6, DNASE1L2, CHID1, TWIST1, CD27, FLT1, RTF1, DNPEP, PLEKHG6, CRABP1, ME3, RNPS1, HSPA1A, HMGN4, RPGRIP1L, ITPKA, SRCIN1, HCK,
PID1, SUMF1, FTO, PAQR8, SHKBP1, LRRC26, SCNN1A, PSMA6, FAM3C, SYN3, RUNX3, KIF3B, CRIM1, BTN1A1, CCDC17, MGA, PRG4, HSPA1B, LMOD1, CPED1, TRIM15, EBPL, H2BC21, CNTN2, RETSAT,
POLR2L, CHRNA4, BTN3A3, PAIP1, ANKS6, CPA4, FHL3, GFOD2, SIRAL1, QTRT1, AUTS2, MCM3, DENND5A, EIF4A1, HPCAL4, SLC34A3, CEND1, TRIM10, LRRN1, MMP24OS, BNC2, TSLIG3A, CLIC5, SLC35G5, MAPKAPK5,
CSNK2A2, RAD23B, ITGA2, DDAH2, YEATS4, GATA5, FPR3, SV2A, VAMP1, YLPM1, TM6SF1, H3C14, MTMR3, FPR1, RNF208, KIF13A, RAB5B, FERD3L, RHOT1, ATP2A3, SGF29, MICAL2, CROCC, ZSCAN23, SEPTIN5,
APRT, CLN3, SAMD3, RAD51B, MTHFSD, ZDHHC22, NSG2, MTF1, TMEM129, AMH, SLC44A4, OR2H1, ABCA3, SPTBN4, HMCN1, SENP3, AEBP2, USH2A, LINGO3, CPEB4, SETBP1, AKAP6, ILF3, RNF11, PIEZO1,
NPIPB8, HOXC13, PEAK3, PIDD1, GNB1L, TMEM212, AGBL3, SH3GL3, ZBTB42, PPFIBP1, IPO9, MSH5, MCM9, ZDHHC2, NRP2, TLK2, ADISSP, SLC5A3, SRPRA, PTCH1, GRIN1, BMAL1, MICOS10, C5orf34, PA2G4,
RRM2, NUBP1, ENGASE, TAF6, MPHOSPH9, SCOC, RUNX2, H2AC15, CRPPA, H2AC20, SULF1, RESP18, TSLP, QSER1, PRDM11, MYH9, POLR1H, TCF7L1, SMUG1, BAG3, TNFRSF1A, ARFGAP1, MFAP2, BRAP, OVCA2,
STX1B, FAM184A, GALNS, NOVA1, ARSK, PARD6A, CCL28, ASCC2, HIC1, MTRFR, CHD1, BMP4, IL27, H3C11, C16orf86, NDOR1, HS3ST3A1, TMEM203, SULT1A2, TPRN, PCGF2, ECI1, IFT43, POFUT1, CDK2AP1,
NMBR, CYS1, EYA1, PABPN1L, C5orf47, RBFOX1, BCL9, TMEM270, NUGGC, IL6R, HOXC12, DDIT4L, ZZEF1, TNFSF13, SRFBP1, TNPO1, ASB13, TRIM31, RALGPS2, TBX5, SOX15, FPR2, PPP1R7, TRIM40, C6orf15,
HOXC9, BTN3A2, PBK, ITGA8, SPACA6, NUMBL, RREB1, LTBR, NOL9, PEAK1, ACD, NR1D1, PSTPIP1, BLK, ATL1, RAMAC, ATP1B2, AMDHD1, PRSS23, TSPAN3, SLC10A7, B4GALT4, TBX3, KCNQ2, C19orf38,
MAML2, DPH1, CCDC195, TMCC2, SIVA1, PSMB3, CSF3, NAV1, GATD1, EFHC1, PGBD1, PSORS1C2, SPRY4, MAML3, ATRN, FOXC2, VEGFC, CEP41, ESCO2, PPA2, ASIC4, SIX2, CPSF2, TBX1, RNF224,
EFCAB5, NHLRC1, ESRRG, VAPA, EGLN3, STPG3, TAPBPL, WWOX, GSDMA, RBBP8NL, DES, PPARGC1B, PDZD2, HLA-DQB2, TDRD10, MBLAC1, IL33, ZBTB48, CYP2B6, UQCR10, UBE4B, H3C15, TMEM244, FBXL19, OR2B6,
CCDC7, SPINK9, DTWD1, C5orf52, LY6G6F, NR2C1, SUOX, GPATCH2L, GPANK1, TSBP1, TASOR2, SOX30, HDGFL3, H2AC17, HOXC5, BCHE, TRAPPC2L, KCNIP1, AFF3, NEXN, OR11A1, USP47, TMEM81, SF3A2, H4C14,
TRIM32, SMAD3, EFR3B, SIGLEC1, C15orf40, PRRG4, ORAI3, H4C15, CMSS1, CAMKMT, KLF4, OR14J1, PELO, RNF185, P2RX1, RASA2, CPQ, RBBP5, RAPGEF4, ELN, AAGAB, DMRT3, LNX1, THAP11, DPYD,
ASAH1, MAN1B1, FAM167A, KIF1B, BMP6, ZSCAN31, TIMP3, TRIM26, RBM33, CC2D2A, GRPEL2, COL4A2, HOXC6, DSP, DOT1L, CALML3, LY86, PRR16, FNDC3B, CLIC1, ARHGAP31, KCNMB1, HLA-DQA1, ADM, DOCK9,
GJC3, TMEM108, ABHD16A, RPLP2, ARAP2, OR5V1, CLDN23, MLLT6, CTF1, TIAL1, OR2B2, RSPO3, JAG1, TRIP11, BACH2, NARS2, HACD2, UTP11, TYRO3, SIX3, THRA, USP35, BTN3A1, CARD11, C1orf185

Genes annotated directly: confidence 2, TIGA (250):
ABLIM2, ACAD10, ACTMAP, ADAM19, ADAMTS19, ADAMTSL3, ADGRG6, ADRB2, AFAP1, AGER, AGPAT1, AHNAK, AKR1A1, ALDH2, ANKRD13B, ANXA6, AP4M1, AREG, ARHGEF17, ARHGEF38, ARL17A, ARMC2, ASTN2, ATAT1, ATF6B,
ATG7, AZGP1, B3GAT3, BCAR1, BCAS3, BMP8A, BTC, C10orf55, C11orf98, C1GALT1, C6orf136, CACNA1D, CAMK2G, CASKIN2, CCDC163, CCDC38, CCDC69, CCDC91, CDC123, CEPT1, CERS6, CFAP20, CFDP1, CHCHD1, CHDH,
CHGA, CHI3L2, CHIA, CHRM3, CHRNA3, CHRNA5, CHRNB4, CHST6, CNGB1, COL15A1, COPS6, COQ8B, CORO6, COX7A2L, CSKMT, CTRB1, CTRB2, CYFIP2, CYP2A6, CYP2A7, DENND2D, DHX16, DMPK, DMWD, DNAJB8,
DRAM2, EEF1G, EEFSEC, EGFL8, EGLN2, EML3, EML4, EMP2, ERI1, FAM13A, FAM168A, FAM227B, FBXO38, FBXO46, FGF18, FKBPL, FLOT1, FOXA3, GALNT12, GANAB, GJA1, GLIS3, GM2A, GPSM3, GSTCD,
GYPA, HDAC4, HDAC9, HEYL, HHIP, HIVEP2, HLA-B, HSPA4, HTR4, HYKK, IER3, IGFBP2, IGFBP5, IL18R1, IL33R, IL36R, IL5, INTS12, INTS5, IREB2, IRF1, IRF2BP1, ITGA1, ITGB8, ITPK1,
ITPKC, KCNQ5, KCNS3, KLHL22, LBHD1, LGMN, LLGL2, LRMDA, LRRC28, LRRC37A2, MACF1, MAPK9, MCM7, MDC1, MECOM, MED15, MEIOSIN, MIA, MMACHC, MMP15, MN1, MTA2, MTCL1, MYO15B, NCALD,
NDST2, NIPAL4, NOTCH4, NPM1, NPNT, NR2E3, NR4A2, NRM, NSF, NT5C1A, NTM, NTN4, NUDT5, NUTM2E, P2RY2, P2RY6, PABPC4, PAPPA, PBX2, PITPNB, PLAU, POFUT4, PPP1R18, PPP1R3B, PPT2,
PRDX1, PRRT1, PSMA4, QPCTL, RAB4B, RARB, RASGEF1C, RBMS3, RELT, RERG, RFX6, RHOBTB3, RIN3, RNF130, RNF5, ROM1, RRM2B, RSPH6A, RUVBL1, SCARF2, SEC24C, SEC61A2, SERP2, SESN1, SFTPD,
SH3PXD2A, SIX5, SLC22A4, SLC22A5, SLC24A4, SLC36A2, SLC36A3, SLMAP, SMIM2, SMIM23, SNRPA, SNRPD2, SNRPF, SPATA9, SPMIP8, SSH2, STN1, SYMPK, SYNM, TAMM41, TBCK, TEKT5, TESK2, TET2, TGFB2,
THSD4, TIGD2, TMEM170A, TMEM94, TNS1, TNXB, TOP2B, TSEN54, TSHZ3, TTC23, TUBB, TUT1, TWIST2, UBXN1, UQCC3, USB1, USP41P, VGLL4, ZCCHC10, ZKSCAN1, ZNF3, ZNF319, ZNF74, ZSCAN21, ZSWIM8

Further genes annotated to more specific terms (16):
SEC14L1, ZNF564, TRIR, ZNF490, DHPS, GET3, WDR83, PPARGC1A, ZNF791, MAN2B1, DHX15, MGAT5B, TNPO2, FBXW9, GNG14, WDR83OS

Identifier: DOID:3083
Synonyms: Chronic Airflow Obstruction; Chronic Airflow Obstructions; Chronic Obstructive Airway Disease; Chronic Obstructive Lung Disease; COAD; COLD
Parent terms: is a obstructive lung disease
Child terms with annotated genes: pulmonary emphysema (16)
